# RFXANK (regulatory factor X associated ankyrin containing protein) (part 2 of 2)

Organism: Homo sapiens
Source: GTRD 20.06
Method: at least one ChIP-seq meta-cluster of the factor in the promoter, -1000 to +100 bp from the transcription start site

Bound genes, continued:
RBM8A, NSD3, GSTZ1, TCTA, JMJD1C, SENP6, FBXL14, LINC01623, ASF1A, PGBD1, HLA-DMA, SSTR5, NHSL1, ENSG00000274430, HLA-B, H1-10, LRPAP1, CDK11B, PPP1R12B, ZSWIM7, PRPF6, CC2D1A, SCML1, ACE, RAB3A,
GSE1, DDIT4, ENSG00000271855, MIEN1, TTC4, SNORD33, RALGPS2, SMIM14-DT, CHURC1, CIC, STMN1, PHF23, GLYR1, AC004233.2, TSNAX-DISC1, ZC3H10, H2BC4, MAPDA, AL355303.1, BEND3, C1orf52, KLC1, H2AC6, ATRX, TTC19,
CCND3, NKAIN4, SLC52A2, GRHL1, KIDINS220, DLST, NAV2, FABP1, RPS4X, ZNF786, CGB1, ARMH1, METTL1, IRF3, EIF4A2, TGFBI, ITPR1, TGFA, ZSWIM1, ZNF529-AS1, HLA-L, LINC02259, SLC2A4RG, VPS25, RBM5,
KIAA1586, BCL2L12, H3C12, HTRA2, TOMM6, AF111167.1, DUSP6, KRTCAP2, SP1, HEATR5A, CCDC88C-DT, LCA5L, LOC102724594, ZNF672, AL359878.1, UQCC4, FDX1, GPR160, LINC01778, FAM149B1, CHERP, ADRA1D, SCARNA2, CALR, RNF168,
CANT1, SGO2, ANKRD13C, APEH, AC025287.2, TNRC6A, EFCAB13, USP12, EXOC3L1, BNIP3, POLR2I, ENTR1, ENSG00000255568, ZFHX2, RSPH1-DT, NUDT18, TMEM50A, PRMT7, EBLN3P, CPLX2, ENSG00000272192, CX3CL1, ENSG00000254610, PPIP5K2, TATDN3,
ZNF587B, OSBP2, SLC38A2, AC012615.4, DLG4, ANKRD20A5P, THAP5, ENSG00000279691, H2BC17, RPS27L, ENSG00000272662, CES1, TIMM23B, RBM48, MRPL53, ENSG00000278013, SLC25A51, CCDC121, TIMP1, UBAP2, PRDM10-DT, TNRC6C, CLCN3, PCMT1, CIDECP1,
ENSG00000228791, CDC45, NUP62CL, JRK, RSRP1, MADD, INPP1, ENSG00000279584, CCNC, USP39, NSDHL, CACNA2D4, SERPINB9, RNVU1-14, NCAPH, ENSG00000276386, SURF4, KANK1, AL117378.2, NAE1, ABCA17P, U2AF2, IFI6, PEG10, VEZT,
NSMCE4A, TASOR2, LINC02068, VKORC1, ACO1, HNRNPAB, LOC105371240, SAXO1, EXOSC9, ITGB5, HECTD3, ADPGK, RPS26, ENSG00000256164, DUS4L, DDX59, TRPM8, AL034428.1, SRP19, KLHL27, FICD, RPL13A, C15orf40, APBA1, CDC37L1-DT,
ATP1A1, ACSS3, NOAZFP, TMEM123-DT, H3C10, ATP8A1, CD300LG, NUP214, MRPL17, HIST1H3C, IL6ST, ENSG00000282199, CSTPP1, LRRC61, UNC50, ZNF426-DT, ELOVL2-AS1, KLB, ZBTB4, PGAM5, LOC124900372, TPP1, PROSER2-AS1, PDK1, TXNL4A,
ANO6, RHBDF1, ZNF138, YWHAE, CNTD1, HOOK3, NDUFA6-DT, NDUFC1, ATF7, ZMIZ1-AS1, ENSG00000267314, SOX9, TTC38, MIB2, KRR1, RAMP1, THAP6, DYRK3, TACO1, GREB1, IMPA2, IGF2BP3, ACLY, PISD, ZNF581,
GMEB2, CNBD2, CDK6, POLR3G, AC092279.1, ENSG00000277108, PSMC5, COMMD9, AL645941.1, RUSC1, BCL2L11, ACADSB, CLIC1, CTTN, NPDC1, ATP6V0D1, ENSG00000196301, LNCATV, ZDHHC21, TMEM14A, LONP2, PTS, THUMPD3-AS1, STOML2, STARD10,
DTX4, EBPL, CFAP57, CLDN23, HMGCS1, TOP2B, SNORD32A, METTL4, ENSG00000227775, DAPK2, CZIB-DT, ZBTB40, ENSG00000230337, WASHC2C, SELENOH, DDX25, CHCHD6, TRAPPC8, ENSG00000267280, RPS29, TENT4A, MED1, ENSG00000230641, CCDC124, CYREN,
AC015912.3, CA5A, EPHA2, RNF41, ENSG00000240429, SRGAP2, FRRS1, TMEM242, SNORA73A, METAP1D, TRIM35, FBXO25, INKA2, ENSG00000275688, NSMCE2, ZMYND8, CCS, GANAB, ZFHX3-AS1, PKIG, EIF3J, SMIM26, ARMC8, ARMC10, PTMA,
ATP6V1G2-DDX39B, SF1, ENSG00000264187, GPER1, ARRDC4, PRR11, IFI27L1, MYCBP, Y_RNA, THAP2, ENSG00000226819, HNRNPH1, KHDC4, ENSG00000267699, RXFP3, AC010997.3, RBMXL1, ST3GAL2, MST1L, MAPK8, NOXA1, MUC13, SIK2, UNC13A, HLF,
POLD2, AC023509.3, LOC105274304, SUGT1-DT, ASF1B, ARL8B, PARP2, TNS1, LINC01775, RAB17-DT, PSMG1, CYP21A2, SUCLA2-AS1, SFR1, CHD8, CCT2, C19orf48P, RAB18, RNF170, CLDND2, SPRY1, PTPRG, SLC12A1, KANK1-AS1, MIR1302-3,
ENSG00000227864, XPO1, SF3A2, ENSG00000261575, CD7, CLCF1, MAP2K3, MEX3C, LINC02944, SNAPC2, VEGFA, IPO4, CEP112, VPS33B-DT, USHBP1, DAD1, ASNS, POLR1H, H4C3, CCAR2, PTPRH, CENPB, POR, PDIA3, MST1,
MDH2, TMEM116, SLC66A3, APOE, NAMPT-AS1, MLLT10, RSL1D1, AL137856.1, ZNF8-ERVK3-1, MANF, MLH3, EPB41, ATP5PF, ETFA, UQCRB, AGK-DT, EIF5A2, CMTM3, MRM1, PXN-AS1, MITD1, TTC21A, TMEM109-DT, TMEM175, IL1R1,
RPUSD3, MLF1-DT, LARP7, PLEKHJ1, AGMAT, PRC1, LZIC, MBTPS1, NCSTN, RNF8, VARS1, TRAF2, UBE2F, PPP3CC, MSX1, SMARCD1, IARS1, ENSG00000263237, PKD1P6, ZNF561, RBM45, E2F3, MARCHF4, TIMM50, CNPY4,
AL357314.1, ENSG00000228288, TMEM82, COPS9, ARHGEF19, ACAD9, RPS21-DT, LINC01149, KLC2, NDUFAB1, GIPC2, ATF6-DT, FAM117B, ENSG00000257355, KAT5, HIBCH, CYSTM1, EIF4E2, ENSG00000120709, ZNF680, MED20, ENSG00000231188, AD000671.3, HMGN3, ZNHIT6,
GTF2H3, CCDC134, AREL1, DALRD3, HMBS, GOLGA3, RNASE11, EFNB1, HRCT1, EIF1B, ADGRL1-AS1, ZNF500, DYNLT4, APTX, CNST, TECPR2, STIM1, IL23A, PRXL2A, CATSPERD, ASAH1, NFKBIL1, RNF187, PDF, CISD3,
TDP1, BISPR, EPG5, AC004771.4, ENSG00000224086, CTU2, BTBD1, DSCR9, MCCC2, NOP9, AP3S2, ENSG00000229776, USP28, ZNFX1, EHD4, EIF4G3, EPHX2, FZD4-DT, MXD1, PPP6R1, TSG101, GMCL1, HYPK, LARP4, NKPD1,
SPATA7, SYP, SLC31A1, VAC14, DNAAF10, CUTA, EIF4ENIF1, FYN, FRS2, LIN54, FOSB, TAFAZZIN, CDK18, PITPNC1, FRMD8, SPAG8, ENSG00000259522, COMMD1, AMBP, ATP5MJ, MOCOS, CYP1A1, C4orf36, ENKUR, HCP5,
SPC24, MIR4672, NFIA, ENSG00000188002, CFAP119, SNHG16, PTPDC1, ZSCAN16, MPND, ARID1A, ENSG00000279491, MYL6, ACBD7, ZFAND6, PIGM, LSM2, IGFBP1, PTRH1, AC108488.1, CEBPA, TRIP4, CRLS1, XPO5, AL021878.2, UTS2B,
P3H4, MICA, AC091564.2, TXNRD2, PEX6, NDUFA2, SNX12, HRG, ITGB3BP, ISG15, RDH10, CCDC7, EME1, AC008750.5, ANLN, ZNF706, MIR4421, CCNT2, NCOR1, SEPTIN7P2, STX5-DT, ZNF737, SPATA2L, UBE2V1P4, CTXN2,
GEMIN5, FST, SLC2A12, AL132712.1, PPP1R11, TSPYL1, ACTR3C, IL4I1, TXNDC16, KRT19, ELOF1, DNAJB4, PMS2, ENSG00000260519, ATG2A, RHEX, EXD1, PATZ1, LINC00853, NDUFAF3, RPL12, SLC25A12, ZBTB37, LOC124907890, NANOS1,
ENSG00000237494, APOC2, POLE2, SRSF5, ERGIC1, GFM2, CDKAL1, LOC105372705, AC087752.3, AC104695.4, ZNF606, H2BC18, SLC15A4, ELOA-AS1, TARBP1, SEPSECS, DAP3, RGS5, FAM193A, KANSL2, RNF19B, MED15, SUPT5H, TNS2, WDR43,
TFAM, MIA3, SELENOO, HES1, ZNF30, TIMM10, PLA2G4E-AS1, C9orf43, H2AC8, BIRC5, PLAAT5, TTC28-AS1, PNISR, ENSG00000260927, ZNF423, INPP5K, DHRS1, ENSG00000180385, NFYB, RANBP2, TSNAXIP1, ERV3-1, EPCIP-AS1, EID2B, ANKEF1,
LIG4, MIR3124, RNF138, NACAD, BTBD18, SNAP23, CCDC88A, PSENEN, CDCA4, SLC25A6, MFN2, CPLANE2, BMF, KIF16B, CDC14B, RPS17, CYFIP1, CCDC167, C5orf63, GSDMB, AL353771.1, GOLGA7B-DT, DNAJB9, GFI1, ENSG00000272721,
AUP1, PSMD6, ARFRP1, RSPRY1, URI1, ACTL6A, NQO1-DT, ENSG00000279114, ENSG00000223734, KCTD18, SLC9D1, PAQR4, CUL4A, PRPF18, LINC02458, ZWINT, UBL5, GATC, HAUS5-DT, CTB-30L5.1, ENSG00000217801, CABP1-DT, C7orf57, MIR6081, SNORD54,
ANKRD17, HIGD1A, PALM, AC005828.4, AC007950.2, KDM5B, NUP93-DT, TBC1D31, RRP1, ENSG00000259164, UBR3, MYH14, ZNF235, DCP1A, FNDC3B, H1-4, AMBRA1, STPG1, CPSF4L, ATP6V0D1-DT, TJP2, SAYSD1, HOMER2, CENPK, MDM2,
PPA2, SSR3, SPMIP4, CYB561D2, TMEM131L, TMEM209, DDX10, NDUFC2-KCTD14, PAXIP1-DT, NARF-AS2, DRC7, EML2, RCAN1, NDUFV1-DT, LAMTOR1, PDS5B, BTG1, FIBP, ENSG00000268750, XRCC3, LINC02475, FNIP1, SCTR-AS1, ENSG00000260608, NR1I2,
AC005759.1, UBR1, GOLGA7B, RMP64, HERPUD2-AS1, LOC100505985, LCORL, ZGPAT, TYW1B, INTS10, ABCA4, STX16-NPEPL1, CHAF1A, MTFR1L, TMEM231, UBP1, SMIM5, SEMA4C, SMIM2-AS1, TM9SF3, SNU13, RNF166, KLHL18, SDF4, GORASP1,
ZNF397, SYT7, ZNF684, GNA13, AMACR, RGMB-AS1, ENSG00000273106, ABHD11, SH3BGR, PAXBP1, CHCHD3, ITPKA, NUTM1, VWC2L, AC007029.1, MNT, RASD1, HAGH, ENSG00000271040, KLHL11, CAMK2B, ENSG00000259171, MIX23, LZTR1, ACYP1,
ENSG00000223935, EIF3K, ACAD10, TAMM41, HLA-A, CFAP65, MLST8, CLPB, MED18, RFX5, MED4, ZNF484, ENSG00000271335, LOC124904154, ENSG00000228624, GPN3, PPP1R10, GLMP, HSF4, SCAMP1, SCAT1, C9orf163, ZNF624, LOC105376060, SLC25A1,
OLFM1, SPEG, IGSF10, ARL17A, SMG1P1, MTUS1, SPOCD1, DMKN, PATL2, CST3, SLC35G2, TLCD3A, LHFPL5, NABP2, PRKAB1, RNF43, ENSG00000223398, AC006064.1, LEMD3, RBM34, MIR638, ZNF253, TXNDC12, AC145285.3, KMT2C,
SDHAP2, AQP6, CAPN7, PPP1R3E, MIS12, NDUFA8, KCNC3, UQCC1, GON4L, NUP98, RAB10, PACRG, FBXO45, ENSG00000276302, WWOX, PLCXD1, FAM222B, ERLEC1, FKBP15, INTS6, ZKSCAN5, ENDOV, NUDT16-DT, ENSG00000247844, R3HCC1L,
AC004908.2, ITSN2, HAL, AC142472.1, AC138932.5, CREBZF, GPNMB, RPS6KA5, DNAI1, KLHDC2, RNF220, PTGES3L-AARSD1, CBX4, NAXD, SCAND1, ISM1, RPS4Y1, ACVR1, UFD1, AC005332.4, LUZP1, RNF185, YPEL5, RUVBL1, NOSIP,
ZNF461, PHLDB2, MVD, ZNF460-AS1, DENND4A, GPCPD1, ENSG00000260430, HDHD3, THUMPD2, RABL2A, ZNF367, AC073263.2, CXCL12, ARL14EP, CA10, MIR3659HG, CCL15, PSMF1, METTL9, OGFR-AS1, RAD23A, SRA1, AP2B1, CDK4, TIGAR,
EPB41L2, CBX6, ZNF236, MRPS10, RNU11, GTF2IP4, WDR31, BARHL1, LGR5, TBL1XR1, DGAT2, RABL2B, ENSG00000275395, AL137802.2, SF3B6, NEPRO-AS1, TRIM41, TXNRD1, ENSG00000214826, C1QTNF6, POU3F2, OSBPL3, ENSG00000248092, IDH1-AS1, SULT6B1,
RUVBL2, POU2AF1, ENSG00000248161, AC017083.1, ENSG00000215838, THUMPD1, METTL25B, AL163953.1, KDM4C, FN1, GOT1, PEF1, COG5, OPN3, MAN2A2, MRPS33, ENSG00000203761, ENSG00000258384, ZBED5, USB1, EPS15, SLC35F6, FUBP3, TRAPPC6A, CDC50A,
SLC35D4, LIN37, ALPL, AP001412.1, INHBE, TMEM216, TRIR, RXRA, CNOT1, NRP1, ENSG00000266997, PUM3, FHOD1, AL109811.4, FAM219A, ENSG00000212127, SLC30A5, HJURP, OSGIN2, RPS5, FDPS, ENSG00000253582, PDIA6, NUDCD1, PAPOLA,
PALB2, SNORD12B, NME1, RNU2-2, SNX1, ANKRD36C, CREB3L3, EIF2B5, AC068724.1, COPS6, AC242426.3, ZNF655, CWC22, CAMTA2, ARHGDIA, FAM107B, SRXN1, LINC01409, TMEM62, ENSG00000280571, ENSG00000273137, GTF2I, SPACA6, DHX16, SPRED2,
ANKIB1, DGKE, FGD4, MORN1, IQGAP2, PLEC, ENSG00000213160, B4GAT1-DT, TMED2, MMD, ENSG00000228065, SEMA3B, TM4SF1-AS1, TIMM22, ENSG00000176654, ENSG00000203497, ENSG00000245281, CARHSP1-DT, PNPT1, NRM, NUDT2, MFSD1, WWC2, PDK3, SOCS1,
AC133550.3, MAZ, HID1, MBNL2, KCNQ2, IMMP1L, ENSG00000261071, QNG1, RNF139, ALG10B, ZKSCAN3, AC009720.1, NME6, LOC105372295, TMEM53, HLA-F, UNC80, FGD6, ACOT7, STUB1, POLR3E, C5, FBF1, NUP54, H2BC9,
ZFAND3-DT, FBXL13, CUEDC2, ENTPD1-AS1, ENSG00000205534, FBXL15, SOCS7, TAF5L, CBFA2T3, WASF2, NASP, PGAP4, RTKN, SMG8, KRT8, ENTPD7, MIR9-3HG, ZNF878, CLDN6, TUBA3FP, DOK4, ALDH9A1, RBM12B-DT, FRG1CP, AP003306.1,
BRCA1, UBE2Q1, CNTRL, DLX2-DT, SNX15, AC087623.2, AC005342.1, ZNF747-DT, RCL1, PCDH9, SAXO6, ENSG00000275294, NFX1, PCDHB13, ZNF776, BX284668.6, SLC25A35, IPMK, DDX49, TPD52L1, ZNF121, ENSG00000264813, SELENOI, IRF9, SLC30A6-DT,
WDHD1, SOCS4, ENSG00000267852, FBLN1, SMIM14, SLC39A4, COX7C, AL356310.1, LOC100507053, ENSG00000255508, SH3BGRL3, TMEM120A, TYSND1, ANKRD42, GUK1, MRPL13, ZNF48, AC106739.1, LINC01124, DDIT3, STN1, ZNF76, ELOVL2, RPS16, RGS12,
GPR6, GCLC, SPART, KNL1, BIRC2, LINC01852, CEP131, HEY1, IFT56, ZNF106, EPN1, MIR4466, ZBTB34, NDUFAF1, CDKN2D, AC008897.2, AC092120.1, TUBA1A, FNDC3A, AFP, INO80C, GOLGA8A, FAM133B, ZNF431, MVB12A,
ENSG00000230021, WDR20, FRG1-DT, ENSG00000251569, PSD, INHA, ZFP90, ZFR, C8A, NAT1, ACBD5, ATXN3, RPS6KB2, SPIRE2, MRPL9, SLC35E1, FAM47E-STBD1, KCTD9, SOCS2, ENSG00000186301, SUGT1, TTLL1, MR1, HEXA, DCP1B,
ELF3, ZNF791, CEP170B, ZSCAN26, TMEM63B, AC090527.3, ENSG00000256950, SLC25A44, EIF2D, PEX1, ATP1A1-AS1, HLTF-AS1, EEF1G, MAPK6, PLCD3, POLL, LRG1, RNF123, TNFAIP1, MHENCR, NBPF25P, TET1, BUB3, AP001432.1, FARS2,
MPPE1, ERI2, MRPS28, LANCL1, SHFL, BAMBI, SIL1, ARVCF, ERC1, PRPF40B, KCNH1, ZNF584, GLOD5, ERCC6, TMEM161A, PKLR, KIAA0232, ZBTB25, TAF6L, ANP32A, AC051619.8, FAM161B, TASOR, TRIM33, VPS13B,
CHTOP, AL354892.2, MIR7973-1, AC008608.2, SCAPER, ENSG00000223653, SPIDR, CASP9, MPLKIP, MRPL18, LBHD1, CHD2, WDR93, STK16, TENT5A, TMEM91, SCO2, AGAP1-IT1, INPP5A, AC022511.1, HERC3, TINF2, OPLAH, ENSG00000267750, ALDOC,
CHD9, MKNK2, CCNL1, AL008635.1, KCTD14, GRIA2, AC134312.6, RESP18, BPIFB2, BCCIP, ENSG00000233396, CATSPERG, ENSG00000148362, NUP88, PRTG, KHK, SPOUT1, PJA1, ENSG00000255439, LINC02985, CPEB4, ORC6, ETV4, MRPL19, ENSG00000188223,
NPHP3, MEF2C, LINC01270, ZNF382, GIT1, DHX57, SPRING1, PAPSS1, RPH3AL, SPAG4, MXD4, ACTR1B, DNAAF8, CNDP2, BCS1L, HABP4, MIR4638, CTDSP2, ZFYVE28, USP2, AC012506.2, TUBGCP5, BICRAL, ENSG00000279742, SLC2A4,
IMPA1, HIF1AN, ZMYND12, GDA, TPH2, NOL3, ZNF365, PPP3R1, ZNF566, ENSG00000188185, HSPA14, FKBP1A, TSACC, YWHAB, PPCDC, ANGPTL1, IP6K2, PER2, HTR5A, GPR35, OCLN, INTS14, ENSG00000227038, MIR148A, FAM13A,
POLR2H, SULF2, COL16A1, TRAPPC13, ZNF606-AS1, LOC124902860, DNAJB1, LEPR, NRBP1, MYO5C, P4HA1, SMAD6, ANXA4, PRRG2, RMP24, PFN2, LOC101926907, ZNF614, STXBP4, ENSG00000225511, TCFL5, JAK2, PIM2, TADA2A, CSNK1G1,
NCAPD2P1, HARS1, SNRPF, MRPL11, NSD2, KLHL9, FKBP10, P2RX4, PPOX, MFSD12, GMNC, ENSG00000277072, ARSK, ZDHHC16, IDH1, TCHP, ILK, SAP30, TSPAN10, LINC01635, ENSG00000277602, UBC, ENSG00000218617, ETHE1, OXR1,
HCFC2, CSRNP2, H4C8, SLC27A5, ZNF350, ZNF627, FAM168B, AC005225.2, LMNA, FAM47E, PANK3, MICU3, PLD2, ENSG00000253320, PHF7, RETREG2, SERPINF1, CNTNAP1, AFAP1, PSAT1, MIR4716, CCDC86, RPL36A, SLC24A1, ARHGAP40,
SF3B5, OCEL1, KTI12, NEK9, F10, ENSG00000245910, SEC22B, ZSCAN25, PRH1, CHAC2, SLC41A3, ZNF503, TMC7, ZNF182, SLC5A6, GSN, ENSG00000259687, MAP3K4, PON2, MOK, SOD2, EXOSC7, SERTAD2, ENSG00000275646, NEK2-DT,
SIRT1, HNRNPA3, GPALPP1, CNN3, RPL31, SH3RF2, DOT1L, ZCCHC4, GAN, SOS1, PLD1, RWDD2B, EIF2S1, EPOR, BCL9L, MYH9-DT, NDUFA12, TMEM69, AF129408.1, ENSG00000240050, UXS1, BHLHE40, STXBP6, B3GALNT2, LOC124904072,
ULK4, PTP4A1, SSBP1, NAP1L4, LAMTOR5, SMYD4, KANSL3, SAR1A, USP36, XRN1, SEC22C, FRAS1, PRKCZ-DT, ENSG00000225138, DNAJC2, ENSG00000238166, MRPL20, KIF5B, MKNK1, NOMO1, CCDC14, RESF1, NUP160, TPI1P2, TRADD,
AP001880.2, MBD3, NEK4, TESC, CBX2, ZSCAN9, SNORC, KDM4A, TTC8, PHF13, GEMIN4, REG4, BAZ2A, ENSG00000278144, NARF, ENSG00000269038, WBP2, MIR7-3HG, TOM1, SHOC2, GEN1, MAP4K3-DT, ENSG00000280161, MGAT1, MZT2A,
MANBAL, TMC4, CRBN, ELP4, TRGV7, RANGAP1, SYCE3, MORC3, HIRA, ANG, PIGW, AIMP2, HINT3, LSM10, DPP3, ZNF45, JUN, SNUPN, LOC105369728, CNTN2, LIPT1, C12orf57, SYN1, JMJD4, LINC01322,
IER3, PIH1D2, DNAJC16, CDC27, NUDT3, CASC11, PEX10, RWDD3, CA11, SEZ6L2, TMEM170B, UPF2, HGH1, TPRN, LINC02166, SNORD60, LINC02453, SLC25A10, STARD9, ENSG00000272259, AC098934.4, NBR1, ARMC7, CA8, OVCA2,
LINC01843, ATF7IP2, ST7-AS1, SLC6A6, CITED2, AC008914.1, LMO4, ENSG00000233937, C2CD5, NKIRAS2, H2BC13, DMGDH, UGP2, SVOP, TNFAIP8, C16orf86, RNU7-27P, RPEL1, HCG9, DNPEP, ENSG00000261459, FOXP1, EFNA4, CNP, GBA1LP,
ENSG00000227482, HNRNPA0, TMEM150A, ENSG00000262583, PIGT, RNF215, GLRA1, NCBP3, RPS10-NUDT3, MALT1, CHD1L, SNF8, PAQR7, CNTNAP5-DT, PHTF1, FBXO15, HK2, FBXO33, SNORD12C, MKRN2, SH2B1, VPS53, CETN3-AS1, ENSG00000239569, CTSH,
FLAD1, SLU7, NPRL2, NFATC2IP, AC134349.1, AP1S2, EIF2B1, POLR2J, NELFE, KLF7, PRDX5, MYOM1, AP001160.3, DDX23, NOL12, PLK3, RN7SL444P, TRAPPC2L, SPECC1L, BSX, ERP29, AL499627.1, RN7SKP114, CELSR1, AL133346.1,
MBTPS2, VPS29, XYLB, HAUS5, WDR53, CDK19, UBA5, CDC25C, HNRNPUL1, AC007637.1, CPD, AP3S1, RNU1-6P, CD72, AAGAB, PRKCZ, ENSG00000256206, ZC3H3, TAF6, NMNAT1, MIR3188, C4BPB, MIR4437, ATF5, STAT1,
SEC24B-AS1, RNF19A, SLC25A13, ZNF460, MASP1, ENTPD3-AS1, AL355870.1, ZNF548, DNAJC3, LINC02168, ETFDH, ISLR2, ZNF701, ILF2, USP31, DCXR, NDUFC2, ENSG00000169093, ENSG00000115239, PDCD11, STYXL1, HEXIM2, RAP2A, RN7SL132P, NEK8,
PRMT5-DT, ENSG00000144785, RMDN3, CXADR, RPS7, ENSG00000267036, ANKS3, FBXO34-AS1, CACYBP, KCTD8, CRLF3, PACSIN2, ENSG00000203441, BLOC1S1, RALGAPA1, THOC2, ENOPH1, RIC8A, CCL27, LINC02363, SACK1D, KLF11, ENSG00000261431, SNRPA, LSM5,
PRDM10, COMT, OAZ2, STMN3, ASAP1, OGFR, MED21, TUBA1B, FTL, C4orf46, ORC1, C3orf38, ITGB1BP1, LEPROT, RTEL1, PDXDC1, THBS1, IGDCC4, ISL2, VWCE, SH3GL1, PEAK1, LINC02288, ACTG1P25, SKA2,
ZFYVE26, GTF2IRD1P1, SLC25A36, CEBPG, GCC1, EPM2A-DT, ZNF70, SYT14, ZSCAN30, IFNGR1, PINX1, ARGLU1, GAK, C11orf68, ENSG00000105793, RAB11A, ZNF425, TAF10, AL161729.1, COMMD7, IFT57, PQBP1, TRAF7, GATAD2A, IFRD1,
PTPRS, TSHZ1, SLC50A1, ENSG00000271380, DCLRE1B, CCNJ, PAN2, KIF13A, ENSG00000276784, FGA, LOC124903031, UGGT1, RAD54L, WDR74, LRRC41, FLT3LG, LOC124904634, AC145207.7, ERCC1, AC123768.2, EXOSC6, DYNC1LI1, NR2F2, HHATL, MSH5,
ENSG00000280607, KIAA1143, MTA3, VNN3P, PDXP, MTAP, BET1L, PDE7A, AL157813.1, PTGES3, DRC8, TARDBP, HPS4, CENPW, RAVER1, RAB33B, GMPPA, RRAGA, AC008735.2, NCKAP1, LINC01973, TRIP10, CFAP126, SIAH2, NIPSNAP2,
ENSG00000235501, DCTN5, COPS8, WWP1-AS1, ZNF429, AHCY, CABIN1, SQOR, NFS1, ID2-AS1, CCDC30, ENSG00000280440, UBTF, MIR4734, ENSG00000269533, TRIB1, CHURC1-FNTB, YPEL3-DT, PTPA, TRAPPC14, MIR1915HG, SRRM3, ONECUT1, SLC71A1, MCPH1,
PTK2B, ASTE1, RNU5E-4P, RIC8B, CELF1, CIAO3, PLOD2, RNU6-323P, ENSG00000241146, SLC30A1, ZFP37, BTN2A2, CCDC87, MCM4, CNTNAP5, RPL23AP82, PABPC1, MSTO1, SAP30-DT, SORT1, TRMT1L, ARHGEF37, IL17RC, PCF11, ENSG00000225969,
PPFIA3, CNPY2, FAM135A, ENSG00000280152, AC233992.3, ENSG00000250622, PSMD14, MAPK8IP2, TPM4, PCSK1, AC009133.2, LOC124904890, TVP23B, ENSG00000166272, SP3, CASTOR3P, YWHAQ, NUCLEOLIN, SLC36A1, DR1, TBCD, PYCR1, UBE3D, ENSG00000259843, ZNF704,
SMARCAL1, PTCD1, ENSG00000270299, DIRC3, ENSG00000274259, FAM110A, YY1AP1, RGS2, ENSG00000255432, EARS2, SORBS3, PIERCE1, POM121C, AC124067.4, ARSB, GPR108, SINHCAF, LAMTOR5-AS1, RCAN3, ITPR1-DT, ENSG00000240063, FTSJ3, PGF, FDXACB1, XPO6,
SCNN1G, SBDS, LRIG3, ADAM11, NPLOC4, SVIP, THRB, RAP1GAP, ANTXR2, LRRC37A5P, RNVU1-15, SLC17A9, C6orf89, ENSG00000235354, RPS12, MIR3928, TIMM17B, VDAC3, ENSG00000257839, UQCRH, LOC100420879, PRCC, FAN1, MASTL, COX16,
MARCHF3, NAMPT, CDC20, ENSG00000283619, RHOG, SCLY, SFPQ, INPP5D, AL592078.1, SLC38A11, RMDN1, AC026202.2, WDPCP, EPS8L2, TMEM177, ENSG00000235021, C2orf15, FBXO30, MGAT5, WDCP, VDAC1, ZNF286B, DECR1, DESI2, UROS,
LOC105371083, ESS2, MTHFD2, TMEM123, ENSG00000264575, ENOSF1, HNRNPUL2-BSCL2, AC090826.2, MICB, SPTLC1, ENSG00000245904, BYSL, ALKBH2, PLCXD2, ISG20L2, TAS1R1, ZNF766, FAM186A, PPARD, AL451085.1, PLEKHB2, PRR15, BCL2L1, PPP1R15B, SNX2,
MGRN1, UBE2G2, IWS1, ABCF1, NFATC4, ACTG1, TNKS, ARL6IP4, LINC00863, WHAMM, GINS4, AKAP1, ZNF708, MAPK6-DT, ARMC1, ENSG00000260156, AL807757.2, ZFP1, MAP3K7, POMK, RPL10A, LINC02015, STX5, EXTL3, ENSG00000267282,
KDM2B, NEK2, SRRD, PKM, GLYCTK, YWHAZ, YIPF4, CCDC157, HDLBP, TRMT6, POLH, KLHL22, ATR, RAD50, ENSG00000167807, AC020931.1, CCDC88B, NSMF, ENSG00000237854, FASTK, SNX10, PIP5KL1, JAG1, MAPK11, DPCD,
L3MBTL2, MARCKSL1, USP1, SNORD55, ANKRD27, ARB2A, OSBPL11, POP7, RNASEK, NUP43, GGPS1, KIF2A, VPS26C, DDX5, DIAPH1, EVI5L, KRTAP5-5, COX20, PDLIM1, AL031665.2, FZR1, SMG1P5, RPL3, AC110285.6, ENSG00000260735,
AC100835.1, UBA52, GSK3A, SEPTIN1, BPNT1, NTAQ1, AKIRIN2, UBE2G1, GAS5, MARCHF5, ENSG00000269307, LOC124904695, AMER3, LOC124904048, RUSF1-DT, ATG16L2, AC009126.1, DPH1, ACKR2, LINC01569, AGPAT5, DTD1, IDH3A, NRSN2, ENSG00000263212,
ENSG00000279663, RRP15, LOC101929566, SNHG19, ENSG00000262294, TM9SF4, DUS3L, DDX11L10, RNY3, TMEM87B, CREBL2, UBR5, FKBP7, HMGN3-AS1, ITFG2-AS1, UBXN2A, PLXNB1, ENSG00000254732, COPE, SCD, CAPN10, PPM1N, TNFRSF21, GALE, ITCH,
MED13, COMMD5, NEAT1, RNFT2, NUP42, TMEM33, AAR2, AC011815.1, ANKRD13C-DT, ATAD3A, ZBTB26, PRPF4, ENSG00000263293, FNIP2, ARHGAP18, COPS7A, ACOT6, SLC9A1, MCU, ZNF79, PDPR2P, LNPEP, POLDIP2, CAB39, AP4B1,
CHMP4B, ARFGEF2, CCNB1IP1, ALDH6A1, RAB4B, AL139412.1, SYAP1, ENSG00000273049, ENSG00000224916, SULT2B1, DYRK1A, GALNS, HNRNPH2, STAT3, SIDT2, AC068831.6, AC007250.1, PRKD3-DT, ZNF638, ENSG00000236519, SNORD45C, LPIN3, SMAGP, BORCS8, LACTB2,
AC092807.3, ENSG00000273155, ENSG00000274760, LINC01074, HLA-DOA, CTSB, NTAN1, BICDL1, SCNN1A, TCERG1, SEC11A, LOC107984643, CDC42BPB, FKBP4, ENSG00000273217, CPSF3, AL020996.1, ENSG00000283208, NXPH4, CETN2, RNU5B-1, ENSG00000264538, KIF15, SEMA3G, DMAP1,
HMGN4, TRMT61B, THAP7-AS1, ENSG00000185168, CYB5R4, HYAL2, RMND5B, AC073842.2, MIR191, AKAP8L, CPE, LINC03100, ZDHHC3, DCXR-DT, RAB42, IGHMBP2, VPS35, SOX2-OT, ASGR1, EEF2, ENSG00000216331, TBC1D14, PRDM4, MFF, COX19,
TGIF1, TTC16, GPR3, MYO3B-AS1, LTBP3, POU4F1, GPD1, IFT20, ZNF276, PCIF1, SNX25, AC108868.2, REV3L, AC004771.3, FAM8A1, ATOSA, CDR2-DT, AL356441.1, STKLD1, SKIC3, GPR137C, SPCS1, DOLPP1, ATP6V1G2, KPNA7,
ENSG00000196295, HEBP2, MAL2, VAPA, SMARCC2, THRAP3, WTAP, POLD3, SNHG32, PRPF38B, MINCR, PRDX1, RBM12B, KRAS, CYP4F12, PHF10, SMOC1, ENSG00000245750, ANKRD54, ZKSCAN4, CDC42, CHMP6, ADGRB3, NR3C1, NF2,
NELFA, LOC100128362, B4GALT3, MISP3, ZNF580, SNX9, AC012313.9, INSR, LAPTM4A, TBC1D19, ARID4B, PIPOX, CSMD3, KIAA2013, HMGCR, DGKQ, HNF1A-AS1, ZFP64, KANSL1L, FGFR1, AP000936.1, ROMO1, LIN9, HDAC1, PER1,
ENSG00000250061, UFD1-AS1, FMNL2, MAPK1IP1L, TBCCD1, PSMA7, AC096920.1, SNX3, PPP2R5D, HTR1A, ENSG00000259984, CCDC92B, MAU2, LOC105371773, SLC25A23, ATG12, GOLPH3, COPS3, NUDT16L1, AC008763.1, THOP1, TMEM51-AS1, AC016257.1, SMURF2, RNU1-38P,
MTBP, NR2C1, RBBP5, DNAAF3, PDCL, USP40, SPOP, GLA, TTLL13, ZNF841, LOC107984851, R3HDM2, EDF1, CGGBP1, IQGAP1, PRRC2B, G6PD, DNAL1, RPP14, SYNCRIP, FLRT3, HELZ, AC098850.2, POC1B-GALNT4, SNORD48,
PRCP, CCDC117, SUPT16H, ENSG00000267140, HSD11B1L, ATF7-NPFF, BANF1, CDKN2AIP, LYSMD3, AC136624.1, MPHOSPH10, ENSG00000272556, SAP30L-AS1, S100A4, ID3, SCAF1, CAAP1, WDR11, SGTA, AGBL2, PDHB, SPPL3, ZFP36L2, FLCN, ZNF341,
SCN4B, UBAP1, CRAT, LRCH3, KRT18, CCP110, DCAF16, RNU6-1276P, ZFYVE27, MCM6, SHF, SDAD1, ENSG00000064489, RNF145, MAP4K4, WDR89, FAM187A, NFAT5, YME1L1, AHSA2P, ZBTB1, Z93930.3, GYG1, VRTN, ENSG00000197099,
ZBTB20, ENSG00000251131, MCM8, ZNF319, AL023881.1, ENSG00000277524, L3MBTL1, DDHD2, PPWD1, GRIPAP1, GNPDA2, CCT3, RNVU1-2A, LGI4, SNHG20, PYGL, FBXO24, ARHGAP17, BPTF, FANCD2, METTL18, MYL6B-AS1, PRLR, SQLE-DT, ZBED8L,
MLLT1, ZNF607, FMNL1, GOT2, KCNAB2, ENSG00000259641, C1QL4, PRPF38A, BCAR1, MYORG, ENSG00000265008, NPAT, DCUN1D4, FZD4, INCA1, BST2, GLI1, AHNAK, PCNX3, MRPL35, SERPINB6, AC126763.1, ATP6V0A1, ZNF827, AXDND1,
SRSF6, LINC01101, GLRX, AGBL3, STK17B, MAFTRR, ZBTB45, ENSG00000260729, FABP3, RXYLT1, BCL7C, PLK4, LOC100652758, ZNF875, PHF19, EHHADH, MPDU1, KCTD5, SUGP1, BAHD1, HEXIM1, HMGA1, PTGR1, AC116025.2, ZNF543,
DIS3, MIDN, AGXT, ROBO1, TAFA4, C5AR1, RN7SKP92, TOR1AIP2, PRRT1B, CPSF1, C2CD2L, METTL5, SPAG16, MOGAT1, AC067930.1, RNASEK-C17orf49, ZBTB14, KMT2E, RNF181, OIP5-AS1, ARFGAP3, AL392046.1, ENSG00000265402, DUSP11, PSMD5,
ENSG00000270604, TFDP1, MYO1B, ENSG00000235790, MTF2, ENSG00000272869, AKAP13, ENSG00000215464, PHYH, ZBTB20-AS5, CENPC, GNA12, PI4K2B, TFDP2, LNC-LBCS, ZNF341-AS1, SARAF, BTAF1, UBXN11, VTRNA1-1, PPIA, PHKB, SMC6, SLC25A25, MLXIPL,
FAM21EP, FBXO22, FBXO17, GSTA4, ACTL6B, NQO2-AS1, AL592402.1, IL18R1, AL691403.2, SHISA5, STYX, LOC100652967, RRAGC, EIF2AK1, ENSG00000224032, LAMTOR2, DENND4B, ENSG00000260498, ENSG00000228782, GPAT4, LRRC59, DCAKD, ZSCAN22, FPGS, HSPA5-DT,
GGA3, ENSG00000269646, RBM39, HISLA, ECD, FBLL1, SNORD15A, B3GALT6, UBE2T, USP3, GOLGA1, E2F1, AIDA, IPO8, ENSG00000228265, MSH6, LANCL2, FXN, JADE1, RAB11FIP3, TMC8, P3H3, FRK, PRMT1, ALG6,
CCDC91, USF2, EIF3G, YPEL2, ZC3H4, PACSIN3, CEP95, CCDC148, BROX, TUBB8, ENSG00000279069, ENSG00000257767, RNVU1-7, TAP1, PRPF19, RPL24, SLC44A4, HTT, ACTR3, TCEA3, LMF1, SPRYD3, RN7SL521P, LOC105370532, ERH,
PIK3R3, RNU5A-1, B4GALT4, ZNF546, SMC2, LINC01767, RPP30, RPL27, RUMY1, WWC2-AS2, AC008443.4, LRIG3-DT, AL133551.1, ALAS1, ZFAT, KLHDC10, KCTD20, SLC19A3, UBE2D3, MEIS1, EMC9, IFT38, RN7SL832P, NPHP1, KXD1,
ENSG00000270332, SOX12, LINC01962, CDH23, ORMDL3, CETN3, GLB1L, USP30, RPS8, ZNF232-AS1, BZW1-AS1, UTRN, ZFAND2A-DT, ABHD8, SLC39A10, SNORA71E, FOXK2, DGKD, ACTR10, SUGP2, ATP1B3, SEPTIN7P13, RPL4P6, CSNK1G2, HLA-DRA,
GTF3C2, TMTC4, CALB1, ENSG00000253549, EXOSC3, ID2, SKIC8, DNAJA2-DT, NACA4P, AL049780.2, NUP50, AAMP, C1orf220, STX18, TNFAIP3, KIAA1328, FALEC, MIR194-2HG, ZNF563, MPRIP, ENSG00000176912, NUP50-DT, LRRC37A3, ZUP1, ZC3HC1,
KCTD21-AS1, SNX17, ACTN4, CATSPER2P1, ENSG00000144455, DNAJC25-GNG10, KCNIP1-AS1, AHSG, ZNF688, TM9SF2, ENSG00000248993, TPT1, DCP2, MON2, ZC3H8, ZMAT2, SECISBP2L, DNAJB11, TICRR, LYRM4, RGPD8, SNHG29, MARS2, LOC105377329, PSMD14-DT,
MIR3176, GUCY1A2, AL121761.1, SEMA4G, AC074050.2, ZNF212, AC093152.1, TCAF1, ACADM, TM4SF1, TMEM222, TSPYL4, FBXL9P, MTA1, ZNRF1, RSPH14, BRAP, CALU, GPN1, IPO11, CENPL, KDM6B, EXO5, MICAL3, ZZEF1,
AATF, NES, TKT, API5, CFL1, CZIB, ORAI3, SRRM2, EAF1, POLQ, CLEC16A, PDE3B, NDUFV3, PHF12, NABP1, RPRD1B, METTL22, EIF2B3, NEK10, ARHGEF10L, STK3, LRAT, AL049874.3, LGALS3, PPHLN1,
FARP2, PPP2CB, TBC1D8-AS1, PROX1-AS1, ENSG00000271849, LGALS3BP, THAP7, ENSG00000273432, U8, GCA, MRGBP, CARD10, ENSG00000258568, CGRRF1, RN7SL525P, RNU4-1, AC016738.1, COLEC11, TRIM39, OGDHL, KLHDC8B, OSGIN1, RAB8B, CHDH, CLASP1,
SNHG7, OTUB1, ABCA3, SGK1, GNAS, CEBPA-DT, LRSAM1, RCC1L, CCDC144CP, DNAJC19, AC008945.1, AC022364.1, ENSG00000260173, ENSG00000237021, SH2D5, SMIM29, DHX37, TIPIN, SERINC4, MIB1, NEURL3, TRMT2A, DMRT2, ZCCHC7, PLGRKT,
RNVU1-19, OR2I1, EMC7, TGDS, MAT2B, CRTC2, SNTG1, BET1, USP47, CCDC82, SNORA16A, ALKBH6, AC080013.5, SEL1L, POLI, WASHC5, BCL10, TPGS2, EEIG1, CPNE3, PC, LOC101927572, MRPL30, ENSG00000273272, AC005786.2,
SEC61G-DT, PAXIP1, NCEH1, SYNJ2, EXOC1, C21orf58, CCDC9, NDUFAF5, CBFB, SYMPK, PEX5L, MIR3195, MRFAP1L2, THAP1, KLHDC9, HS1BP3, ZNF609, NXN, RPS10, ENSG00000265690, SLCO4C1, TMEM167B, BX323046.1, CDCA7, HEMK2,
LINC02331, ADIPOR2, LOC730668, AC118553.1, BCKDK, FANCI, MTHFD2L, FBXW2, KATNA1, CCNT1, GLT8D2, GPRC5B, NDUFS2, MRTFB, PRLHR, ARF5, DYRK1B, INTS1, TMEM147-AS1, EIF3B, ENSG00000140650, RPS15A, LZTS2, WASF1, ENSG00000237620,
Z82244.2, RHOF, SLC30A3, SMG1P3, MOSPD3, TSFM, TXNDC5, MTOR, ALOXE3, FAM86JP, PRKDC, ENSG00000258256, PKP4, PLEKHA2, RPS19BP1, RFXANK, PTBP3, AP001496.2, BCKDHA, ALDH5A1, CRIM1, NDC80, NEIL2, ATG7, CIB1,
CEP295, UGCG, PLEKHM1P1, MILIP, SNHG17, SDHAF1, KPNB1, UQCC3, HLA-DPB1, MIR3189, ALKBH3, PM20D2, YWHAH, PIEZO2, LEMD2, NAA60, CCDC83, LINC00485, DLGAP4, ERICH6-AS1, POLR1HASP, ACTMAP, FLJ30679, ALG9, MTTP,
ANKRD39, SNAP47, RPL13, AC020910.5, NDUFAF6, TPM1, FAM131A, AC034102.3, TTC41P, DNAJB12, ENSG00000228903, EXOG, ADSS1, KCNB1, ENGASE, MAN2A1, MIR3659, MRPS35, PSMA6, MED12L, AC010654.1, NOTUM, RPL7, ENSG00000268858, CD46,
CCZ1, RAP1GDS1, VPS51, HSDL2, ENSG00000269403, ATOX1, CPS1, RGS14, ABRAXAS2, UBIAD1, MFF-DT, RAMAC, ARHGEF3, CLYBL, C9, ACTB, MCMBP, DLX2, HSD17B7, C1D, ANKRD42-DT, SKP1, NUTM2B-AS1, CAP1, MFSD11,
PES1, GPC6, TMEM161B, ENSG00000259579, SYT4, TRIM46, ENSG00000214106, ITGAV, ACSL6, STAG3L5P, C9orf85, NOC2L, TTC12-DT, PRKRIP1, TOMM22, NNT, STAG3L3, MGST2, VASP, VPS4A, LHX3, LOC124904613, POLR3GL, TNPO3, GLUL,
ENSG00000249540, LINC02139, RORA-AS1, RNU5F-1, ENSG00000237301, HSP90AB1, NYAP1, OLFM2, PRH1-PRR4, LINC01511, EEFSEC, IST1, MAP2K1, SNX29, ZBED1, MBD6, SALL1, RAB17, MT2A, SLX9, H2AC13, BTN3A3, PDGFC, LSR, RPL34-DT,
ZNF572, PTPRK, ZNF398, TRAK1
